# P-type ion transporter activity

Organism: Xenopus tropicalis
Source: Gene Ontology annotations
Aspect: molecular function
Evidence codes: IBA biological aspect of ancestor; IEA electronic annotation

Enables the transfer of a solute or solutes from one side of a membrane to the other according to the reaction: ATP + H2O = ADP + phosphate, to directly drive the transport of ions across a membrane. The reaction is characterized by the transient formation of a high-energy aspartyl-phosphoryl-enzyme intermediate.

Genes annotated directly (1):
- atp13a1 (ATPase type 13A1): enables, IBA

Genes annotated directly: enables, IEA (4):
- atp13a2 (ATPase cation transporting 13A2)
- atp13a3 (ATPase type 13A3)
- atp13a4 (ATPase type 13A4)
- atp13a5 (ATPase type 13A5)

Further genes annotated to more specific terms (18):
- atp12al (ATPase, H+/k+ transporting, nongastric, alpha polypeptide like)
- atp1a1 (ATPase Na+/K+ transporting subunit alpha 1)
- atp1a2 (ATPase, Na+/K+ transporting, alpha 2 polypeptide)
- atp1a3 (ATPase, Na+/K+ transporting, alpha 3 polypeptide)
- atp2a1 (ATPase, Ca++ transporting, cardiac muscle, fast twitch 1)
- atp2a2 (ATPase, Ca++ transporting, cardiac muscle, slow twitch 2)
- atp2a3 (ATPase sarcoplasmic/endoplasmic reticulum Ca2+ transporting 3)
- atp2b1 (ATPase, Ca++ transporting, plasma membrane 1)
- atp2b2 (ATPase plasma membrane Ca2+ transporting 2)
- atp2b3 (ATPase, Ca++ transporting, plasma membrane 3)
- atp2b4 (ATPase plasma membrane Ca2+ transporting 4)
- atp2c1 (ATPase, Ca++ transporting, type 2C, member 1)
- atp2c2 (ATPase, Ca++ transporting, type 2C, member 2)
- atp4a (ATPase H+/K+ transporting subunit alpha)
- atp7a (ATPase copper transporting alpha)
- atp7b (ATPase, Cu++ transporting, beta polypeptide)
- LOC100488346
- tmem94 (transmembrane protein 94)

Identifier: GO:0015662
Synonyms: ATPase activity, coupled to transmembrane movement of ions, phosphorylative mechanism; P-type ATPase activity
Parent terms: is a P-type transmembrane transporter activity
Child terms with annotated genes: P-type calcium transporter activity (10); P-type proton-exporting transporter activity (2); P-type sodium transporter activity (5); P-type potassium transmembrane transporter activity (5); P-type magnesium transporter activity (1); P-type monovalent copper transporter activity (2)
